Synthesis of 5-eicosatetraenoic acids
Homo sapiens, Harmonizome dataset Reactome Pathways 2024

Link: https://reactome.org/PathwayBrowser/#/R-HSA-2142688
Set type: pathway
Association: protein-pathway associations from curated pathways
Measurement: association by literature curation

Genes (9):
ALOX5, ALOX5AP, GPX2, PON3, PON1, PON2, LTC4S, GPX4, GPX1
